# antibacterial humoral response

Organism: Mus musculus
Source: miEAA, miRPathDB GO Biological process mature

microRNAs (6):
- mmu-miR-148a-3p
- mmu-miR-152-3p
- mmu-miR-378a-3p
- mmu-miR-509-5p
- mmu-miR-1960
- mmu-miR-148b-3p
